cellular response to transforming growth factor beta stimulus
Homo sapiens, Gene Ontology annotations

Any process that results in a change in state or activity of a cell (in terms of movement, secretion, enzyme production, gene expression, etc.) as a result of a transforming growth factor beta stimulus.

Identifier: GO:0071560
Synonyms: cellular response to TGF-beta stimulus; cellular response to TGFbeta stimulus
Parent terms: is a cellular response to growth factor stimulus; is a response to transforming growth factor beta
Child terms with annotated genes: transforming growth factor beta receptor signaling pathway (82)
Aspect: biological process
Evidence codes: IDA direct assay; IEA electronic annotation; IEP expression pattern; IGI genetic interaction; IMP mutant phenotype; ISS sequence or structural similarity

Genes annotated directly (33):
- ACVRL1 (activin A receptor like type 1): involved in, IDA (occurs in chondrocyte) PMID:19494318; IEA
- ANKRD1 (ankyrin repeat domain 1): involved in, IDA PMID:11139470
- CRKL (CRK like proto-oncogene, adaptor protein): involved in, IMP (occurs in glial cell) PMID:23959425
- DLX1 (distal-less homeobox 1): involved in, IMP PMID:14671321
- DNM3OS (DNM3 opposite strand/antisense RNA): involved in, IMP (has input TGFB1; occurs in prostate stromal cell) PMID:31694982
- HYAL2 (hyaluronidase 2): involved in, IDA PMID:19366691; IEA
- LIMS1 (LIM zinc finger domain containing 1): involved in, IEP PMID:21390327
- MAPK7 (mitogen-activated protein kinase 7): involved in, IDA PMID:18588859
- MEF2C (myocyte enhancer factor 2C): involved in, IDA PMID:9770491
- MIR130A (microRNA 130a): involved in, IGI with TGFB1 (occurs in smooth muscle cell of the pulmonary artery) PMID:28467929
- MIR142 (microRNA 142): involved in, IMP (has input TGFB1; occurs in bronchial epithelial cell) PMID:24558198
- MIR27A (microRNA 27a): involved in, IDA (occurs in natural killer cell) PMID:28791023
- NR3C1 (nuclear receptor subfamily 3 group C member 1): involved in, IDA PMID:12902338
- PDCD5 (programmed cell death 5): involved in, IDA PMID:24012345
- PDE2A (phosphodiesterase 2A): involved in, IEP PMID:17704206
- PDE3A (phosphodiesterase 3A): involved in, IEP PMID:17704206
- SFRP1 (secreted frizzled related protein 1): involved in, IEP PMID:16149051
- SMAD3 (SMAD family member 3): involved in, IDA PMID:12902338; IEA
- SMAD4 (SMAD family member 4): involved in, IMP (occurs in lens epithelial cell; has input TGFB2) PMID:23221074
- SOX5 (SRY-box transcription factor 5): involved in, IDA PMID:21401405
- SOX6 (SRY-box transcription factor 6): involved in, IDA PMID:21401405
- SOX9 (SRY-box transcription factor 9): involved in, IDA PMID:21401405; IEA
- TGFB1 (transforming growth factor beta 1): involved in, IDA (causally upstream of positive regulation of cell migration) PMID:19736306; IDA (occurs in fibroblast of the aortic adventitia; occurs in aortic smooth muscle cell) PMID:22269326; IGI with RNAcentral:URS000024463E_9606 (occurs in fibroblast of the aortic adventitia; occurs in aortic smooth muscle cell) PMID:22269326; IEA
- TGFBR1 (transforming growth factor beta receptor 1): involved in, IDA (occurs in chondrocyte) PMID:19494318; IEA
- WNT10A (Wnt family member 10A): involved in, IEP PMID:15040835
- WNT2 (Wnt family member 2): involved in, IEP PMID:15040835
- WNT4 (Wnt family member 4): involved in, IEP PMID:15040835
- WNT5A (Wnt family member 5A): involved in, IEP PMID:15040835
- WNT7A (Wnt family member 7A): involved in, IEP PMID:15040835
- WWOX (WW domain containing oxidoreductase): involved in, IDA PMID:19366691; IEA
- XCL1 (X-C motif chemokine ligand 1): involved in, ISS
- ZFP36L1 (ZFP36 like 1 zinc finger CCCH-type): involved in, IDA PMID:20166898
- ZFP36L2 (ZFP36 like 2 zinc finger CCCH-type): involved in, IDA PMID:20166898

Genes annotated directly: involved in, IEA (26):
- KMT2A (lysine methyltransferase 2A)
- PARP1 (poly(ADP-ribose) polymerase 1)
- DAB2 (DAB adaptor protein 2)
- CREB1 (cAMP responsive element binding protein 1)
- PDGFD (platelet derived growth factor D)
- FBN1 (fibrillin 1)
- ISL1 (ISL LIM homeobox 1)
- POSTN (periostin)
- ACTA2 (actin alpha 2, smooth muscle)
- CLDN1 (claudin 1)
- SNRNP70 (small nuclear ribonucleoprotein U1 subunit 70)
- ABL1 (ABL proto-oncogene 1, non-receptor tyrosine kinase)
- MAP3K7 (mitogen-activated protein kinase kinase kinase 7)
- DDR2 (discoidin domain receptor tyrosine kinase 2)
- PENK (proenkephalin)
- STK16 (serine/threonine kinase 16)
- PAK2 (p21 (RAC1) activated kinase 2)
- FOS (Fos proto-oncogene, AP-1 transcription factor subunit)
- COL1A1 (collagen type I alpha 1 chain)
- SCX (scleraxis bHLH transcription factor)
- CRK (CRK proto-oncogene, adaptor protein)
- EDN1 (endothelin 1)
- FGFR2 (fibroblast growth factor receptor 2)
- APAF1 (apoptotic peptidase activating factor 1)
- NFKBIZ (NFKB inhibitor zeta)
- COL4A2 (collagen type IV alpha 2 chain)

Further genes annotated to more specific terms (72):
- GDF15 (growth differentiation factor 15)
- SMAD1 (SMAD family member 1)
- TGFBR2 (transforming growth factor beta receptor 2)
- SIRT1 (sirtuin 1)
- CLDN5 (claudin 5)
- GDF11 (growth differentiation factor 11)
- PTPRK (protein tyrosine phosphatase receptor type K)
- SPI1 (Spi-1 proto-oncogene)
- FOXH1 (forkhead box H1)
- FNTA (farnesyltransferase, CAAX box, subunit alpha)
- GDF9 (growth differentiation factor 9)
- ARRB2 (arrestin beta 2)
- HPGD (15-hydroxyprostaglandin dehydrogenase)
- CITED1 (Cbp/p300 interacting transactivator with ED-rich tail 1)
- SMAD7 (SMAD family member 7)
- NLK (nemo like kinase)
- ITGB5 (integrin subunit beta 5)
- PTK2 (protein tyrosine kinase 2)
- LEFTY1 (left-right determination factor 1)
- USP9Y (ubiquitin specific peptidase 9 Y-linked)
- MIR212 (microRNA 212)
- MSTN (myostatin)
- LRRC32 (leucine rich repeat containing 32)
- SMAD2 (SMAD family member 2)
- FMOD (fibromodulin)
- CITED2 (Cbp/p300 interacting transactivator with ED-rich tail 2)
- JUN (Jun proto-oncogene, AP-1 transcription factor subunit)
- ZYX (zyxin)
- TGFBRAP1 (transforming growth factor beta receptor associated protein 1)
- COL3A1 (collagen type III alpha 1 chain)
- ZMIZ1 (zinc finger MIZ-type containing 1)
- GDF10 (growth differentiation factor 10)
- TGFB2 (transforming growth factor beta 2)
- TGFBR3 (transforming growth factor beta receptor 3)
- ZFYVE9 (zinc finger FYVE-type containing 9)
- TGFBR3L (transforming growth factor beta receptor 3 like)
- TGFB3 (transforming growth factor beta 3)
- USP9X (ubiquitin specific peptidase 9 X-linked)
- MIR26A1 (microRNA 26a-1)
- BMPR1A (bone morphogenetic protein receptor type 1A)
- LTBP3 (latent transforming growth factor beta binding protein 3)
- SKI (SKI proto-oncogene)
- WFIKKN2 (WAP, follistatin/kazal, immunoglobulin, kunitz and netrin domain containing 2)
- PSG9 (pregnancy specific beta-1-glycoprotein 9)
- COL1A2 (collagen type I alpha 2 chain)
- LTBP2 (latent transforming growth factor beta binding protein 2)
- SMAD5 (SMAD family member 5)
- SRC (SRC proto-oncogene, non-receptor tyrosine kinase)
- GCNT2 (glucosaminyl (N-acetyl) transferase 2 (I blood group))
- MIR183 (microRNA 183)
- CDH5 (cadherin 5)
- USP15 (ubiquitin specific peptidase 15)
- RGCC (regulator of cell cycle)
- DUSP22 (dual specificity phosphatase 22)
- EID2 (EP300 interacting inhibitor of differentiation 2)
- FERMT2 (FERM domain containing kindlin 2)
- CCN3 (cellular communication network factor 3)
- APPL1 (adaptor protein, phosphotyrosine interacting with PH domain and leucine zipper 1)
- STAT3 (signal transducer and activator of transcription 3)
- GDF5 (growth differentiation factor 5)
- ID1 (inhibitor of DNA binding 1)
- PXN (paxillin)
- FURIN (furin, paired basic amino acid cleaving enzyme)
- WFIKKN1 (WAP, follistatin/kazal, immunoglobulin, kunitz and netrin domain containing 1)
- MIR30A (microRNA 30a)
- ADAM9 (ADAM metallopeptidase domain 9)
- SMAD9 (SMAD family member 9)
- CDKN2B (cyclin dependent kinase inhibitor 2B)
- ACVR1 (activin A receptor type 1)
- APPL2 (adaptor protein, phosphotyrosine interacting with PH domain and leucine zipper 2)
- FSHB (follicle stimulating hormone subunit beta)
- ENG (endoglin)
